SYCE1 (Homo sapiens): relations recorded in curated interaction databases

SYCE1 interacts with AKAP9 (BioGRID) [PMID 33961781]; AKTIP (BioGRID) [PMID 33961781]; ALOX5 (IntAct/BioGRID) [PMID 25416956, 25910212]; ANKRD26 (BioGRID) [PMID 33961781]; ARNT2 (IntAct/BioGRID) [PMID 24722188]; ATG16L1 (BioGRID) [PMID 33961781, 37689310]; ATG5 (BioGRID) [PMID 33961781]; BECN1 (BioGRID) [PMID 33961781]; BEX2 (IntAct/BioGRID) [PMID 32296183]; BFSP1 (BioGRID) [PMID 33961781]; BFSP2 (IntAct/BioGRID) [PMID 25416956, 25910212, 32296183]; BICD2 (BioGRID) [PMID 33961781]; CALCOCO1 (BioGRID) [PMID 33961781]; CBY2 (IntAct/BioGRID) [PMID 25416956, 27107012, 32296183]; CCDC102A (BioGRID) [PMID 33961781]; CCDC102B (IntAct/BioGRID) [PMID 25416956]; CCDC122 (BioGRID) [PMID 33961781]; CCDC136 (BioGRID) [PMID 33961781]; CCDC18 (BioGRID) [PMID 33961781]; CCDC22 (BioGRID) [PMID 33961781]; CCDC88C (BioGRID) [PMID 33961781]; CCHCR1 (IntAct/BioGRID) [PMID 32296183]; CENPF (BioGRID) [PMID 33961781]; CEP152 (BioGRID) [PMID 33961781]; CFAP100 (IntAct/BioGRID) [PMID 32296183].
SYCE1 interacts with CIAO1 (BioGRID) [PMID 37689310]; CINP (IntAct/BioGRID) [PMID 25416956]; CLIP1 (BioGRID) [PMID 33961781]; CNN1 (IntAct/BioGRID) [PMID 27107012]; CNTRL (BioGRID) [PMID 33961781]; CROCC (BioGRID) [PMID 33961781]; CUX1 (BioGRID) [PMID 33961781]; CYTH1 (BioGRID) [PMID 33961781]; CYTH3 (IntAct/BioGRID) [PMID 25416956, 33961781]; DES (BioGRID) [PMID 33961781]; EDEM2 (BioGRID) [PMID 33961781]; EDRF1 (IntAct/BioGRID) [PMID 25416956]; EEA1 (BioGRID) [PMID 33961781]; EPS15 (BioGRID) [PMID 33961781]; EPS15L1 (BioGRID) [PMID 33961781]; EVI5 (BioGRID) [PMID 33961781]; EXOC8 (IntAct/BioGRID) [PMID 32296183]; FAM161A (IntAct/BioGRID) [PMID 25416956]; FAM161B (IntAct/BioGRID) [PMID 32296183]; FAM193A (BioGRID) [PMID 33961781]; FBXO10 (BioGRID) [PMID 33961781]; GOLGA1 (BioGRID) [PMID 33961781]; GOLGA3 (BioGRID) [PMID 33961781]; GOLGA4 (BioGRID) [PMID 33961781]; H2AC21 (IntAct/BioGRID) [PMID 30021884].
SYCE1 interacts with HAUS1 (IntAct/BioGRID) [PMID 25416956]; HMG20B (IntAct/BioGRID) [PMID 25416956]; HMMR (BioGRID) [PMID 33961781]; HOMER2 (BioGRID) [PMID 33961781]; HOOK1 (IntAct/BioGRID) [PMID 25416956, 33961781]; HOOK3 (BioGRID) [PMID 33961781]; HSPB1 (IntAct/BioGRID) [PMID 25277244]; HSPB7 (IntAct/BioGRID) [PMID 25416956]; IFT74 (BioGRID) [PMID 33961781]; INA (BioGRID) [PMID 33961781]; INPPL1 (BioGRID) [PMID 33961781]; IQUB (IntAct/BioGRID) [PMID 25416956]; KAT5 (IntAct/BioGRID) [PMID 32296183]; KIF5A (BioGRID) [PMID 33961781]; KIF5B (BioGRID) [PMID 33961781]; KIF5C (BioGRID) [PMID 33961781]; KIFC3 (IntAct/BioGRID) [PMID 25416956]; KRT18 (IntAct/BioGRID) [PMID 25910212]; LMNA (IntAct/BioGRID) [PMID 24623722, 25910212, 33961781]; LONP2 (IntAct) [PMID 32296183]; LUZP1 (BioGRID) [PMID 33961781]; MBD3 (IntAct/BioGRID) [PMID 32296183]; MIA2 (BioGRID) [PMID 33961781]; MIA3 (BioGRID) [PMID 33961781]; MID1 (BioGRID) [PMID 33961781].
SYCE1 interacts with MPRIP (BioGRID) [PMID 33961781]; MPV17 (IntAct/BioGRID) [PMID 26871637]; MRFAP1L1 (IntAct/BioGRID) [PMID 25416956]; MYZAP (BioGRID) [PMID 33961781]; NDC80 (BioGRID) [PMID 33961781]; NDE1 (BioGRID) [PMID 33961781]; NEFM (BioGRID) [PMID 33961781]; NME7 (IntAct/BioGRID) [PMID 25416956, 32296183]; POLR2M (BioGRID) [PMID 33961781]; PSTPIP1 (BioGRID) [PMID 26871637]; RAB11FIP4 (BioGRID) [PMID 33961781]; RAB3IL1 (BioGRID) [PMID 33961781]; RABEP1 (BioGRID) [PMID 33961781]; RABGAP1L (BioGRID) [PMID 33961781]; RAD50 (BioGRID) [PMID 33961781]; RALBP1 (IntAct/BioGRID) [PMID 32296183]; RBCK1 (IntAct/BioGRID) [PMID 25416956]; RNF20 (BioGRID) [PMID 33961781]; RNF40 (BioGRID) [PMID 33961781]; ROCK1 (BioGRID) [PMID 33961781]; RUFY1 (BioGRID) [PMID 33961781]; RUFY2 (BioGRID) [PMID 33961781]; RUNX1T1 (IntAct/BioGRID) [PMID 32296183]; SCNM1 (IntAct/BioGRID) [PMID 25416956]; SKA1 (IntAct/BioGRID) [PMID 25416956].
SYCE1 interacts with SMARCE1 (IntAct/BioGRID) [PMID 25416956]; SPAG5 (BioGRID) [PMID 33961781]; SPATC1L (IntAct/BioGRID) [PMID 32296183]; SSX2 (IntAct/BioGRID) [PMID 25416956]; SSX2B (IntAct/BioGRID) [PMID 25416956]; STX19 (IntAct/BioGRID) [PMID 25416956]; STXBP4 (BioGRID) [PMID 33961781]; TEX9 (BioGRID) [PMID 33961781]; TFIP11 (IntAct/BioGRID) [PMID 27107012]; TGFBRAP1 (BioGRID) [PMID 33961781]; TJAP1 (BioGRID) [PMID 33961781]; TPM1 (IntAct/BioGRID) [PMID 25416956, 25910212, 33961781]; TPM2 (BioGRID) [PMID 33961781]; TPM3 (IntAct/BioGRID) [PMID 25416956, 25910212]; TRAF1 (IntAct/BioGRID) [PMID 25416956]; TRIM41 (IntAct/BioGRID) [PMID 32296183]; TSG101 (IntAct/BioGRID) [PMID 25416956, 32296183]; TXN2 (IntAct/BioGRID) [PMID 32296183]; TXNDC11 (BioGRID) [PMID 33961781]; USF1 (BioGRID) [PMID 33961781]; VPS25 (IntAct/BioGRID) [PMID 32296183]; WASHC3 (IntAct/BioGRID) [PMID 25416956, 31515488]; ZC4H2 (BioGRID) [PMID 33961781]; ZNF124 (IntAct/BioGRID) [PMID 25416956].
SYCE1 is in a complex with SYCE2 (IntAct) [PMID 14681455, 27142324, 34373646]; SYCE3 (IntAct) [PMID 14681455, 27142324, 34373646]; SYCP1 (IntAct) [PMID 14681455, 27142324, 34373646]; SYCP2 (IntAct) [PMID 14681455, 27142324, 34373646]; SYCP3 (IntAct) [PMID 14681455, 27142324, 34373646]; TEX12 (IntAct) [PMID 14681455, 27142324, 34373646].